Organism: Caenorhabditis elegans
Source: WormEnrichr library PPI Hubs BioGRID 2018
Set type: interaction partners of the named gene

Genes (12):
aak-2, bag-1, cks-1, clec-258, F47G4.4, gipc-1, lgc-42, nhr-67, npr-21, Y43B11AR.3, Y43C5B.2, Y51H4A.8

Gene set: nhr-2
